Organism: Homo sapiens
Source: ChEA3 tissue library, skin
Content: genes co-expressed with the factor in samples of this tissue

Co-expressed genes (300):
AC025335.1, GLTP, IQANK1, TUFT1, AADACL2, PROM2, CD9, NECTIN4, ZNF273, RAB3D, H3-3B, BPIFC, GABARAPL2, PPP1R14C, NMNAT3, CSTA, LGALSL, MAF, BTBD16, NDFIP2, KLF5, OTUD1, MAFB, PERP, PDCD4,
MTHFD2L, C5orf46, TFAP2A, RNF149, CTNNBIP1, ELMOD1, RAB14, ENDOU, DEFB1, TFAP2C, CH507-9B2.9, TRA2A, GSTA4, GATM, CTD-2287O16.1, BTC, DAPL1, SH3BP2, LRRC1, CD1A, CLDN16, RAB1A, PCMTD1, RP11-569G9.7, TMPRSS11GP,
LRIT2, BMP7, MEAF6, FBXW7, BCL11B, VPS36, LMBRD1, RAB11A, XG, GIPC2, ID4, FOXQ1, SDR16C5, HAL, PARD6G, ARHGEF35, ZFAND6, MRFAP1L1, GNAI1, LRATD1, CLDN8, CA13, SPAG16, SLC28A3, SLC49A4,
AQP3, ITM2B, HOPX, ELOVL7, TPRG1, ABI1, TUSC1, PHYHIPL, UBE2B, NIPAL1, FBXO3, NPY1R, ZC2HC1A, NMU, MREG, C11orf71, KRT77, CLEC2A, KLK1, SIAH1, KLF8, PLEKHF2, RAB6A, RPL23, PPP4R3A,
SLC22A5, CPEB2, WIF1, RP11-35D5.4, MPZL3, NCCRP1, ZBTB43, C1orf56, RAB40B, MTMR11, N4BP2L1, NDUFA5, MAL2, AXIN2, NAB1, ARGLU1, CNTD1, RIOX2, MPP7, STK24, NEBL, TNFRSF19, UBE2E2, C1orf210, TTC32,
USP6, H3-3A, PRSS16, PPP1R2, CCDC152, CDC37L1, LRRC75A, TP53AIP1, TTC22, SLC15A1, CLPX, CNTNAP3B, SLC22A3, PPP6C, MKRN1, LDLRAD3, FAM153B, SH3RF2, CD1E, CLINT1, NACA4P, SACK1C, TMEM9B, KLRF2, KIF21A,
ANO1, PLEKHA1, PANK1, SHTN1, PEX11B, GCH1, CLDND1, GAL3ST4, CLCN3, XK, DLX5, HIPK1, PLA2G4D, EEF1AKMT2, AFTPH, ANKRD46, OARD1, MAT2B, ARLN, IKZF5, SMNDC1, TRIT1, TANC1, MYB, CDC42SE2,
YTHDC1, SLC19A2, ZNF548, P2RY1, CHP2, EGR3, HECA, RALA, TMEM168, MYRFL, PAQR7, SMIM14, BLCAP, ACADL, PSMD5, GRHL2, RERGL, SERPINB13, KMT2E, GATA3, ATP6V1C2, RABL2A, NHLH2, RCOR3, FAM153A,
TSPAN13, MANSC1, NPTN, HNRNPA1P33, OTUD7A, PRRG4, MYLK4, SRGAP2C, GLCCI1, OR7E28P, IFNLR1, SMPDL3A, L3MBTL4, AC005251.3, KLF11, CTD-2290C23.1, SLC31A2, FAM204A, SPPL3, CCL15-CCL14, BNIPL, HOMER2, PIK3C2B, TNFRSF13C, KRT10-AS1,
FAM135A, YPEL2, SRSF2, GLB1L3, ANGPTL5, MYO6, NAP1L2, GSDMA, KCNJ1, BARX2, CCL14, IL33, HNRNPH1, MAP4K5, YTHDF2, SRRM1, MPIG6B, UNC5CL, SS18L1, POLR2M, ZBTB18, LCE5A, RMND5A, ZNF677, HMGN3,
VPS26A, CPEB3, GPR137B, TINCR, CLEC2B, BORCS7, CAPZA3, GAN, P2RY14, WFDC5, MIR1199, IER3IP1, PGRMC2, USP32P1, BLOC1S2, GJA1, LSM14A, FHIT, UVSSA, R3HDM2, ADRB2, AL928654.7, BCL11A, DLG2, GRIP1,
ANKRD62P1, GRAMD1C, GABPB2, GTF2IP1, FAM76B, NEIL2, SH3YL1, MMD, ETV3, PCMTD2, RP1-278E11.3, HYCC2, RP11-504P24.3, ARPIN, ETV7, TET3, RAB11FIP1, RABL2B, OCLN, AK7, RUNDC3B, PREPL, CHPT1, MTND5P26, CDX4

Transcription factor: ZNF706 (zinc finger protein 706)
